MAPK signal-integrating kinase 1 (MKNK1)
Therapeutic Target Database, clinical trial target

Gene: MKNK1
Synonyms: Mnk1; MAP kinase signal-integrating kinase 1
Class: Protein kinase superfamily. CAMK Ser/Thr protein kinase family
EC number: EC 2.7.11.1
Function: May play a role in the response to environmental stress and cytokines. Appears to regulate translation by phosphorylating EIF4E, thus increasing the affinity of this protein for the 7-methylguanosine-containing mRNA cap.

Drugs by highest clinical status
Phase 2: EFT508 (inhibitor)
